# dihydrolipoyllysine-residue acetyltransferase activity

Organism: Rattus norvegicus
Source: Gene Ontology annotations
Aspect: molecular function
Evidence codes: IBA biological aspect of ancestor; IDA direct assay; IEA electronic annotation; ISO sequence orthology; ISS sequence or structural similarity; TAS traceable author statement

Catalysis of the reaction: N(6)-[(R)-dihydrolipoyl]-L-lysyl-[protein] + acetyl-CoA = N(6)-[(R)-S(8)-acetyldihydrolipoyl]-L-lysyl-[protein] + CoA.

Genes annotated directly (2):
- Dlat (dihydrolipoamide S-acetyltransferase): enables, TAS PMID:1581353; IDA PMID:7487891; IEA; ISS; 2 more
- Pdhx (pyruvate dehydrogenase complex, component X): enables, ISO

Identifier: GO:0004742
Synonyms: dihydrolipoamide S-acetyltransferase activity
Parent terms: is a S-acetyltransferase activity; is a catalytic activity, acting on a protein
